# NF-kappaB binding

Organism: Homo sapiens
Source: Gene Ontology annotations
Aspect: molecular function
Evidence codes: IBA biological aspect of ancestor; IDA direct assay; IEA electronic annotation; IPI physical interaction; NAS non-traceable author statement

Binding to NF-kappaB, a transcription factor for eukaryotic RNA polymerase II promoters.

Genes annotated directly (32):
- MTDH (metadherin): enables, IPI with RELA PMID:16452207; IBA
- NOTCH2 (notch receptor 2): enables, IEA
- HIF1AN (hypoxia inducible factor 1 subunit alpha inhibitor): enables, IPI with NFKB1 PMID:17003112
- BCL10 (BCL10 immune signaling adaptor): enables, IDA PMID:16280327; IBA
- PSMA6 (proteasome 20S subunit alpha 6): enables, IPI with NFKB2 PMID:14743216
- RNF25 (ring finger protein 25): enables, IPI with RELA PMID:12748188
- HDAC1 (histone deacetylase 1): enables, IPI with RELA PMID:17785205; IEA
- BRMS1 (BRMS1 transcriptional repressor and anoikis regulator): enables, IDA PMID:17000776
- NFKBIA (NFKB inhibitor alpha): enables, IPI with RELA PMID:10353611; IDA PMID:11931770; IDA PMID:7628694; IPI with RELA PMID:7739562; 3 more
- SETD6 (SET domain containing 6, protein lysine methyltransferase): enables, IPI with UniProtKB:Q04207 PMID:21131967
- CPNE1 (copine 1): enables, IPI with RELA PMID:18212740
- HDAC3 (histone deacetylase 3): enables, IPI with RELA PMID:17785205
- TP53BP2 (tumor protein p53 binding protein 2): enables, IPI with RELA PMID:10498867
- RELA (RELA proto-oncogene, NF-kB subunit): enables, IPI with NFKB1 PMID:8441377; IPI with NFKB2 PMID:8441377
- COMMD6 (COMM domain containing 6): enables, IPI with RELA PMID:16573520; IBA
- FOXP3 (forkhead box P3): enables, NAS PMID:16652169
- COMMD8 (COMM domain containing 8): enables, IBA
- FAF1 (Fas associated factor 1): enables, IPI with RELA PMID:14600157; IBA
- CDKN2A (cyclin dependent kinase inhibitor 2A): enables, IPI with RELA PMID:10353611
- ANKRD42 (ankyrin repeat domain 42): enables, IBA
- CDK5RAP3 (CDK5 regulatory subunit associated protein 3): enables, IPI with RELA PMID:17785205
- ANXA4 (annexin A4): enables, IPI with NFKB1 PMID:20237821
- GSK3B (glycogen synthase kinase 3 beta): enables, IPI with RELA PMID:15465828
- NPM1 (nucleophosmin 1): enables, IDA PMID:15087454
- PDCD11 (programmed cell death 11): enables, IPI with NFKB1 PMID:14624448; IPI with RELA PMID:14624448
- DNAJA3 (DnaJ heat shock protein family (Hsp40) member A3): enables, IPI with RELA PMID:15601829
- TAF4B (TATA-box binding protein associated factor 4b): enables, IPI with RELA PMID:10849440
- COMMD7 (COMM domain containing 7): enables, IDA PMID:15799966; IBA
- EP300 (EP300 lysine acetyltransferase): enables, IPI with NFKB1 (part of canonical NF-kappaB signal transduction; occurs in nucleus) PMID:23811396; IPI with RELA (occurs in nucleus; part of canonical NF-kappaB signal transduction) PMID:23811396
- PPARD (peroxisome proliferator activated receptor delta): enables, IEA
- HDAC2 (histone deacetylase 2): enables, IPI with RELA PMID:17785205; IEA
- AKAP8 (A-kinase anchoring protein 8): enables, IEA

Identifier: GO:0051059
Parent terms: is a RNA polymerase II-specific DNA-binding transcription factor binding
